Cell type: Mural cell, Synovium
Species: Homo sapiens
Database: CellMarker 2.0
Cell Ontology: CL:0008034
Papers: Notch signalling drives synovial fibroblast identity and arthritis pathology. Nature 2020 (PMID 32499639)
Tissue: Synovium
Condition: normal

Marker genes (2):
- ACTA2 (actin alpha 2, smooth muscle): experiment (PMID 32499639)
- MCAM (melanoma cell adhesion molecule): experiment (PMID 32499639)
